# Ependymal cells, Hypothalamus

Organism: Mus musculus
Source: singleCellBase
Tissue: Hypothalamus

Markers, PMID 30941008 (1):
- Foxj1 (forkhead box J1)

Markers, PMID 32868762 (1):
- Foxj1 (forkhead box J1)

Papers: Tanycyte-Independent Control of Hypothalamic Leptin Signaling | The cellular and molecular landscape of hypothalamic patterning and differentiation from embryonic to late postnatal development
